Organism: Homo sapiens
Source: GenCC gene-disease validity submissions

Genes (1):
- CHRNA1 (cholinergic receptor nicotinic alpha 1 subunit): strong (autosomal dominant, Genomics England PanelApp); strong (autosomal recessive, Genomics England PanelApp); strong (autosomal recessive, Labcorp Genetics (formerly Invitae)) PMID:14719537 PMID:15907919; definitive (autosomal recessive, ClinGen) PMID:9475746 PMID:10195214

Disease: myasthenic syndrome, congenital, 1B, fast-channel
Identifier: MONDO:0012156
